# hsa-miR-4311

Organism: Homo sapiens
Source: Harmonizome dataset TargetScan Predicted Nonconserved microRNA Targets
Set type: microRNA
Association: target gene-microRNA associations predicted using nonconserved miRNA seed sequences
Measurement: association by computational motif search

Genes (796):
ANGEL2, SACK1D, CCR6, SMC2, MIA2, CTDP1, SLC19A2, ESRRG, ARHGAP20, RUBCNL, WDR12, ARMC3, WNT16, EML1, MAPRE2, TOX2, EBF2, IL9, DNAJC21, PGAP4, HTR2B, RCBTB2, APOLD1, NEK9, TTC17,
CHAC1, EEF2K, LZTFL1, PCDH15, HSD3B2, KCNH8, SLC28A1, ZC3H13, ATP2C1, KLRG1, RRP36, TAF9B, FERRY3, LAPTM4A, AFP, REDIC1, C19orf12, ZNF620, SLAIN2, DHTKD1, LOC100130451, CLEC10A, SESTD1, KCNMA1, TEX55,
ACTR3, FBXL17, VNN1, EN2, CATSPERB, DNAAF6, CNTNAP5, ABHD17B, EIF2AK2, TMA7, FDFT1, TROAP, CLIP4, DCAF12L2, ARPC1A, ADK, VCAN, SLFN11, LSM14A, PKD2, LCA5, TNFRSF17, AARSD1, CNOT4, MTFR1,
SACK1E, EXOG, PRKD3, H2AJ, ZNF501, SIRPB1, NF1, ZNF32, LAMP2, PDCL, KIAA0825, LANCL1, AGPAT5, SLC2A11, TRMT13, KRTAP24-1, PRAMEF2, TRIM2, SLC39A10, LMNTD1, RUMY4, AOC2, MDM2, RUMY2, NOTCH2NLA,
MS4A6A, SNRPB2, HOXA13, TUBB2B, RCAN2, SPCS1, DBX2, HAUS4, PNISR, HSPE1, SLC30A10, RUMY1, ZC3H8, EPHB1, TMEM123, PRAMEF14, RIT2, LRCH2, CACUL1, SIX4, DCLK1, KIF24, IMPA1, EDIL3, CIITA,
NEK4, CLCC1, MC5R, TRIM11, LUC7L2, EYS, GOSR2, ATP6V0C, FCAR, ST8SIA4, NUAK2, CR2, F5, ERAP1, TPM1, ZNF491, SLC8A2, PDLIM5, C4orf36, DUSP6, TECPR2, C1QTNF3, IRF8, LOC400736, SLC35A4,
RSPH14, RGS6, NOAZFP, CYP51A1, TAB1, SIAH3, SPC25, PRAMEF1, ACTN1, CTSV, GIPC2, ITGA2, SAMD13, CCDC122, TBC1D9B, ZNF223, KLF11, TRIM50, PM20D2, CDCA4, SPDYA, TRIM49C, LINC03042, RBM26, ZNF611,
GCFC2, ZNF510, HHIP, SLC3A2, CORO1B, PLIN1, NCAPG, MOCOS, PLEKHG7, HAUS5, DERA, CD200R1, RASAL2, CDIP1, MSL3, ECD, BAAT, CFAP52, HTR4, SLC26A5, UCHL5, CNOT6L, ZNF169, SOX9, TRNAU1AP,
XK, PPDPFL, DHRS1, CFLAR, IFT81, SPARC, IL18R1, IL1B, SH3GL3, CENPF, CD3G, NAB2, SWSAP1, SPATA12, ELK3, LRIF1, TRIM49, LTA4H, IGSF23, PAF1, FGFBP3, RAP2B, YTHDF3, ANKRD42, NPL,
PCBD2, GHR, SMCO3, ABRA, HSFY2, HSFY1, ASB1, MLANA, PDZK1, ACSL3, IL20, BMP3, SLC49A4, GATAD2B, BOD1L1, ACAT1, RDH10, VPS36, PUS7L, RFX7, LIPA, KLF4, ME1, DOP1B, TBX3,
KLF10, SRFBP1, OXR1, HHAT, IRF6, AURKC, THAP10, SLC45A4, MSL2, CLTRN, CDK5RAP1, ENOX2, PSMC2, TOM1L1, TMBIM4, DUSP19, CPPED1, ROCK2, SEPTIN7, PLD5, DNAH10, GCLC, KLHL32, MELK, SCLT1,
SPX, RNPS1, LRRC41, GRM1, TMEM260, ZNF521, KRTCAP3, IRF2, RFX4, PLRG1, ILKAP, ASTN2, CKLF, MAGEB2, ELF5, KMT5B, SEL1L, MAGEB4, PNN, TM2D1, VWA8, TICAM2, ERCC6L2, PRR11, CENPL,
TP53TG3B, TP53TG3C, GPR82, CA1, STRIP2, YARS2, MIGA1, MED23, CD59, TMED7-TICAM2, RANBP2, CD160, KCTD3, ATP2B1, AEBP2, PHRF1, EIF2S3, BBOF1, GCC2, MOCS3, UBE2Q2, STXBP5, FZD3, ATP6V0D2, DNAL1,
EXOC2, C6orf141, TXNRD3, POFUT4, BEND3, ZNF529, RFT1, SLC22A10, BHMT2, ARHGEF35, AZI2, TOX4, PCLAF, OSBPL2, SOX17, SRP14, NRN1, IQCK, SLC12A8, NAGA, ZNF800, MARCHF3, TYRP1, ARHGAP5, IMPA2,
LRFN1, MAP2K1, RREB1, NKX2-2, RRAGD, MASP1, ZNF695, LUM, HEPACAM2, EDDM3A, MTAP, RGPD4, MAX, GMPR, RAD51B, LRRK2, BANK1, AARD, NUS1, ABCB5, GIT2, NAP1L2, SLC4A8, CPLANE1, CAV3,
TMEM35B, FHL3, NTAQ1, ZSCAN9, COMMD10, DCAF13, FBXO30, EPS15, SPATA45, FUNDC1, HS6ST3, ABCA13, SMIM17, CIP2A, PCSK6, KRTAP4-3, XRCC5, PTBP3, ALG5, PABIR2, IPMK, KCNC1, PCED1B, VOPP1, PARG,
PICALM, TMEM132D, KCNJ6, ADGB, PEAK1, KANK1, DAPK1, MARCKS, SPOPL, ADA2, TTC39A, RAMAC, NNT, MFAP3, PCDHB6, GNG7, FRA10AC1, ZNF217, CAD, NOL9, UNC79, ELF1, EAPP, EPHA3, TDG,
DYNLT1, NRCAM, GPR63, FOXD4L4, FOXD4L5, CALCOCO2, OR7A5, LY6K, UXS1, KIF5A, COL3A1, TM4SF18, ATP6V1H, KCNV1, ZNF25, ADAM9, NIPAL2, CETN2, IL36B, SNAPC2, RALGPS1, P2RY12, PCDHB13, RASGRP1, ULBP2,
ZIC4, SNIP1, TTC21B, ARID4B, LCTL, SLC36A2, MSI2, AHSA1, BRPF3, SORD, CDYL2, WWC3, ARRDC3, GJB7, CCDC89, UNC45B, DEPP1, ALCAM, ZFP36L1, BAMBI, GNRHR, GPD2, MTA3, MRC1, TMEM200A,
KCNJ3, CYB5A, ZNF275, CCL4L2, COX10, CCL4L1, PDZD9, PIKFYVE, TSEN15, DPH6, ZHX1, TP53RK, TCIM, JMJD1C, DNM3, SACM1L, SPIN4, AOPEP, COL4A5, TRIM55, APBB2, AKT3, ENTREP1, TENT2, MON2,
SEPSECS, PDK1, SSX2IP, HDHD2, RGL1, TEDDM1, UBR7, KAT6A, MTERF4, ACTBL2, COL12A1, HOXA11, NDFIP1, PTGER3, ANXA2R, ADI1, C7, GATAD1, CTNNB1, MGP, DLG1, PLA2G4D, FGFBP2, SLCO6A1, ERH,
PAPPA2, CTDNEP1, WDR87, HSD17B12, IVL, EIF4H, NPAT, NEK1, ARID1B, TDRP, ZNF142, CTCFL, SLC6A6, HRH4, NEBL, EFCAB13, PKIB, DSC1, CERK, GRM7, SAMD8, PLCD4, GPR132, EPHA7, HTR1D,
RBM38, GLE1, GTF3C3, IER3IP1, NUCKS1, AAMP, FAM20B, CPA2, PHB1, MRPS16, KIF5C, PLAAT5, TP63, SVIP, MAP7D3, LMO7, ZNF532, PNMA2, RPL3L, HAUS2, MID1, CA13, GPR155, AIDA, DPYD,
SH2D1B, ELF3, GYPE, AMMECR1, CTSC, SMARCC2, KIAA1217, UBL3, KCNJ2, TMEM169, ZKSCAN7, ARL13B, SCGB2A2, ILRUN, FRZB, FKTN, ARHGEF26, ID4, BRAF, CISD2, VCP, XRN1, MRPL1, PRKN, USP48,
SLC1A3, PRSS23, DUSP7, SLC17A4, SQSTM1, MRFAP1, DCTD, OIP5, SRBD1, MYADM, CD80, SPINK2, HEATR5B, CLEC12B, ARID3A, GATM, HDAC9, FMR1, PHF2, SGMS2, TMTC4, RNPEP, KIF15, LZTS1, TRIM71,
HACL1, ARNT2, FOXRED2, ACSM2A, PARP14, DAPP1, TCEAL7, INSIG2, NPLOC4, ATP6V1B2, HSPA2, TMED10, OR51E2, PSMB9, ZNF561, ANKRD12, MXD1, PSG1, BEST3, TBR1, HNRNPL, TXNL4B, NOL6, NCAPD2, GNB5,
PGRMC2, NT5C1B, MOXD1, GORAB, DTHD1, CIT, EP400, LMTK2, GLUD1, GPR52, WNT2B, ACO1, RPRD2, P2RY1, HNRNPH2, GUCA1B, FOXA1, ACVR2A, CASP8, SEC22C, UBE2D1, ACSM2B, TANK, HS3ST3A1, H2BC18,
SYNJ1, ZNF626, PIGV, KRTAP9-9, RALGPS2, NARS1, POP4, WIPI1, RFX2, ZC3H4, STAU2, ABCC9, AGTR2, SLC6A4, ATL2, VPS33B, KIAA1549, TFRC, PASK, ANXA4, HEY1, RPS10-NUDT3, CRIPTO, GRK3, CD1A,
VIPAS39, A1CF, ELOVL2, GGPS1, EFR3A, TFDP1, ATRAID, MAGEA1, SCIN, SPRYD3, MACROH2A2, ESPNL, RBM5, TRIM14, GBP1, SH2D5, INTS6, SMARCA1, UNG, ATM, ZNF146, NEUROD6, ARHGEF9, FPR3, MS4A2,
ST8SIA3, CUL5, SLPI, NEGR1, PTPRC, LPP, NUDT3, LSM14B, RAB29, PTEN, NWD2, ODAPH, VSX1, USP10, G2E3, ZBED8, OTULINL, ATP8A1, STRN, PMP2, AHRR, CRELD1, RDH12, MRPS21, ZNF558,
TSC22D1, CYP4F11, MCM6, XG, KMO, TCAIM, AR, AKR1B10, FZD10, STS, SLC8B1, ANKRD46, TCP11L1, CALHM4, TBC1D5, AACS, PER3, HBS1L, IFT54, RASL11B, TET3, FRK, SLC2A10, TM9SF4, KAT2B,
INTS13, PABPC4L, HMGN3, SLC9A6, PARD6B, OR11A1, KCNA3, CPED1, DAOA, CCNDBP1, PSMD9, AKR1B15, L3MBTL3, RIMKLB, NR2C1, SSPN, TEAD1, MECOM, FBXL5, ARL4C, ZNF212

Link: http://www.targetscan.org/cgi-bin/targetscan/vert_70/targetscan.cgi?mirg=hsa-miR-4311
